Organism: Homo sapiens
Source: Enrichr library huMAP
Set type: proteins that physically interact with the named protein or belong to its complex
Resource: http://proteincomplexes.org/

Genes (11):
SRRM2, LUC7L, SRSF6, DDX46, SRSF5, PPIG, ACIN1, RBM39, SRSF11, PRP4K, SRSF7

Gene set: LUC7L3
